# occipital region

Organism: Danio rerio
Source: Alliance of Genome Resources curated wild-type expression
Aspect: zebrafish anatomy

Anatomical cluster that is located in the posterior region of the cranium and forms the margin of the foramen magnum and occipital condyle.

Genes expressed here (2):
- atoh8 (atonal bHLH transcription factor 8): (Hatching:Long-pec, RNA in situ) PMID:40152384
- cnmd (chondromodulin): (Hatching:Long-pec, RNA in situ) PMID:18590717

Further genes annotated to more specific terms (19):
- bglap (bone gamma-carboxyglutamate protein)
- col10a1a (collagen, type X, alpha 1a)
- bmper (BMP binding endothelial regulator)
- uxs1 (UDP-glucuronate decarboxylase 1)
- spp1 (secreted phosphoprotein 1)
- bhlhe41 (basic helix-loop-helix family, member e41)
- emilin1b (elastin microfibril interfacer 1b)
- dcn (decorin)
- ptch2 (patched 2)
- col11a1b (collagen, type XI, alpha 1b)
- ucmab (upper zone of growth plate and cartilage matrix associated b)
- ihhb (Indian hedgehog signaling molecule b)
- col11a1a (collagen, type XI, alpha 1a)
- ihha (Indian hedgehog signaling molecule a)
- col2a1a (collagen, type II, alpha 1a)
- col5a1 (collagen type V alpha 1 chain)
- col11a2 (collagen, type XI, alpha 2)
- mgp (matrix Gla protein)
- col1a2 (collagen, type I, alpha 2)

Identifier: ZFA:0001414
Synonyms: basicranial region
Parent terms: is a anatomical cluster; part of cranium
Child terms with annotated genes: basioccipital (2); supraoccipital (1); parachordal cartilage (18)
